# DEGS1

Organism: Homo sapiens
Source: miEAA, NPInter mature

microRNAs (87):
hsa-miR-568, hsa-miR-3146, hsa-miR-524-3p, hsa-miR-4300, hsa-miR-1208, hsa-miR-10b-3p, hsa-miR-670-5p, hsa-miR-4303, hsa-miR-433-3p, hsa-miR-600, hsa-miR-590-3p, hsa-miR-154-3p, hsa-miR-665, hsa-miR-188-3p, hsa-miR-7-1-3p, hsa-miR-376b-3p, hsa-miR-491-3p, hsa-miR-759, hsa-miR-1266-5p, hsa-miR-409-5p, hsa-miR-379-3p, hsa-miR-513c-5p, hsa-miR-340-3p, hsa-miR-30e-3p, hsa-miR-494-3p,
hsa-miR-27b-3p, hsa-miR-539-3p, hsa-miR-204-5p, hsa-miR-22-3p, hsa-miR-577, hsa-miR-125b-2-3p, hsa-miR-656-3p, hsa-miR-224-3p, hsa-miR-216a-3p, hsa-miR-182-3p, hsa-miR-4270, hsa-miR-513b-5p, hsa-miR-3119, hsa-miR-369-3p, hsa-miR-548c-3p, hsa-miR-1284, hsa-miR-514b-3p, hsa-miR-802, hsa-miR-136-3p, hsa-miR-942-5p, hsa-miR-520d-3p, hsa-miR-30b-3p, hsa-miR-944, hsa-miR-30d-3p, hsa-miR-211-5p,
hsa-miR-1253, hsa-miR-1271-5p, hsa-miR-194-5p, hsa-miR-203a-3p, hsa-miR-875-3p, hsa-miR-190a-5p, hsa-miR-892a, hsa-miR-340-5p, hsa-miR-335-3p, hsa-miR-487a-3p, hsa-miR-380-3p, hsa-miR-452-3p, hsa-miR-190b-5p, hsa-miR-3163, hsa-miR-487b-3p, hsa-miR-411-3p, hsa-miR-570-3p, hsa-miR-143-3p, hsa-miR-374b-3p, hsa-miR-920, hsa-miR-30c-1-3p, hsa-miR-655-3p, hsa-miR-30a-3p, hsa-miR-96-3p, hsa-miR-939-5p,
hsa-miR-943, hsa-miR-376a-3p, hsa-miR-633, hsa-miR-4318, hsa-miR-146a-3p, hsa-miR-374a-3p, hsa-miR-613, hsa-miR-561-3p, hsa-miR-7-2-3p, hsa-miR-4282, hsa-miR-155-3p, hsa-miR-485-3p
